microRNA set: peptidyl-lysine butyrylation (GO:0140067)
Species: Homo sapiens
Database: miEAA, GO Annotations indirect mature

microRNAs (54):
hsa-miR-30c-5p, hsa-miR-6835-5p, hsa-miR-200c-3p, hsa-miR-7109-5p, hsa-miR-1305, hsa-miR-200b-3p, hsa-let-7b-5p, hsa-miR-26b-5p, hsa-miR-4428, hsa-miR-6755-5p, hsa-miR-181d-5p, hsa-miR-429, hsa-miR-1297, hsa-miR-25-3p, hsa-miR-182-5p, hsa-miR-130b-5p, hsa-miR-1238-5p, hsa-miR-555, hsa-miR-4481, hsa-miR-30a-3p, hsa-miR-374a-5p, hsa-miR-574-5p, hsa-miR-4758-5p, hsa-miR-4472, hsa-miR-328-5p,
hsa-miR-574-3p, hsa-miR-6841-5p, hsa-miR-615-3p, hsa-miR-150-5p, hsa-miR-23b-3p, hsa-miR-6867-5p, hsa-miR-92a-3p, hsa-miR-26a-5p, hsa-miR-6795-5p, hsa-miR-6885-5p, hsa-miR-498-5p, hsa-miR-6891-5p, hsa-miR-181b-5p, hsa-miR-4465, hsa-miR-129-5p, hsa-miR-3173-3p, hsa-miR-9-5p, hsa-miR-194-5p, hsa-miR-193b-3p, hsa-miR-6818-5p, hsa-miR-149-5p, hsa-miR-140-5p, hsa-miR-4447, hsa-miR-4745-5p, hsa-miR-1296-3p,
hsa-miR-6887-5p, hsa-miR-6885-3p, hsa-miR-595, hsa-miR-4433b-3p
